# translation regulator activity

Organism: Xenopus laevis
Source: Gene Ontology annotations
Aspect: molecular function
Evidence codes: IEA electronic annotation

Any molecular function involved in the regulation of initiation, activation, perpetuation, repression or termination of polypeptide synthesis at the ribosome.

Genes annotated directly: enables, IEA (8):
- cpeb3.S (cytoplasmic polyadenylation element binding protein 3 S homeolog)
- cpeb1.L (cytoplasmic polyadenylation element binding protein 1 L homeolog)
- cpeb3.L (cytoplasmic polyadenylation element binding protein 3 L homeolog)
- cpeb4.L (cytoplasmic polyadenylation element binding protein 4 L homeolog)
- rack1.S (receptor for activated C kinase 1 S homeolog)
- cpeb1.S (cytoplasmic polyadenylation element binding protein 1 S homeolog)
- rack1.L (receptor for activated C kinase 1 L homeolog)
- cpeb4.S (cytoplasmic polyadenylation element binding protein 4 S homeolog)

Further genes annotated to more specific terms (16):
cirbp.L, dapl1.L, dapl1.S, dazl.L, fmr1.L, fmr1.S, nanos1.L, paip1.S, paip2b.L, paip2b.S, patl1.L, patl2.L, samd4a.L, samd4a.S, samd4b.L, samd4b.S

Identifier: GO:0045182
Parent terms: is a molecular_function
Child terms with annotated genes: translation activator activity (2); translation repressor activity (16)
